Set: spike
Species: Homo sapiens
Database: Harmonizome dataset TISSUES Text-mining Tissue Protein Expression Evidence Scores
Description: An elongated inflorescence similar to a raceme but having the flowers sessile on the main axis. (BRENDA Tissue and Enzyme Source Ontology, BTO_0001278)
Set type: tissue
Association: protein-tissue associations from automated text-mining of biomedical literature
Measurement: association by text-mining

Genes (732):
CDSN, ACE2, NDC1, COX6CP4, GABBR1, MGAM, ARHGAP21, ERVW-1, MT-ATP8, PVALB, NFKBIZ, CCK, PACS2, HTR1A, KCNQ2, AGPS, INS, PPAN, EIF4G2, SCN8A, FURIN, KCNMA1, DNAH8, TRH, FAM20C,
CA1, GRM1, KNG1, GJD2, KCNC1, KCNA1, SLC17A5, CACNA1G, SST, CALM3, CALM2, CALM1, NOTCH1, CACNA1H, ADORA1, CSN3, HCN1, SCN1A, KCNC4, KCNQ3, KCNN3, TAC1, MED12, PPP1R17, GABRG2,
CNR1, GNRH1, KCNC3, SPG7, KCNA2, SH2D3C, CD79A, TARBP2, MLN, SCN10A, POMC, HCRT, NPS, ERF, PITX1, TMBIM6, KCNC2, GRIN2B, GP2, GYPE, GAD1, ELL, RPS14, CALB1, NPY,
SCN3A, CACNA1A, HTR3A, ACHE, CHAT, CD4, ITPR1, CAV3, CRH, GRM5, CACNG3, PLAAT5, RYR1, ANPEP, FOS, PTGS1, RPS3, HCN2, PORCN, TMPRSS2, CCKBR, ITPR3, CXXC5, CIC, KCNA6,
PLCZ1, GRIN2A, CACNA2D2, ATP5PF, CTSC, MARCHF7, TH, MRPL58, GNPTAB, ALB, F2, CALB2, FBXO17, BCR, CCKAR, GAD2, DRD2, CPSF4, PROS1, DPP6, HRC, PDYN, ITGA2, CA4, ADCY2,
CHRNA4, CTSL, KARS1, LGI2, USE1, CACNG2, GCG, PTK7, BDNF, PCNX2, DPP4, LCOR, DERA, ELP4, ZFYVE21, CEACAM1, MYB, AGAP2, NGF, SH2D3A, BCHE, SACS, CD3D, RICTOR, MMUT,
OPRM1, FSCN1, UBIAD1, TRPC7, GRIA1, HBG1, PPIL6, LGI1, ADCYAP1, PDSS1, ALDH5A1, GRP, GDF5, PLAGL2, TRPV1, TIPARP, CACNA1B, NTS, CHMP2A, KCNQ5, CDKL5, KCNA4, PRL, PTH, CORT,
UQCRQ, SNRPB, AVP, ST8SIA2, CACNA1I, GABRA1, SEMA6C, IL31RA, SARS1, CALCA, KCNQ1, IRGC, GAL, ANK3, AP2M1, ADA, CHRM2, TADA3, SLC15A4, L3MBTL3, LYPD1, TRPC3, GRM2, GABRB3, RPIA,
STRCP1, STRC, MRRF, SPAG7, MTR, FSCN3, UQCR10, BACE1, GNS, GP5, ATP13A4, TSPO, FSCN2, RPL5, SNN, NR2F6, DAND5, COBL, CHORDC1, SLC6A1, DCPS, DHX8, ZNF32, CLEC14A, SENP6,
TKFC, P2RX2, RPS11, HTR2C, CA3, CYP4F22, ASPA, GRIK1, SPTBN4, MYBPC1, THYN1, DHRS2, HHAT, GAST, DUSP26, LRCH1, SRPX2, CLIP1, APP, TMPRSS11E, ATP5F1E, NLE1, MSTO1, SLC25A22, HTN3,
CBLIF, VIP, MEA1, SYP, CACNG4, SLC8A1, AGO4, MMD, HRH3, ALLC, PTN, HCN4, RPA3, SIGLEC10, PTGDS, STX8, PER1, FN1, SLC17A7, MATK, PIGY, TMBIM4, FES, CAT, CAPNS1,
ATL3, TRDN, CELF4, MECP2, TACR1, GYPA, IRX2-DT, CD209, NBPF10, TRPC6, AXIN2, COX5A, CTSS, GYG2, CAV2, HOMER1, CA2, NHLRC1, ISCA2, KCNJ13, PGLYRP3, SV2A, THUMPD2, MYRF, PRDM4,
GPHN, ENGASE, MYLK, TOB1, PNPO, ATP2A3, PRRT2, KHDRBS3, CAMK2G, GHRH, MTO1, FOXD3, HLA-DRB4, RCOR2, DEFB1, USF2, SCN7A, SDF4, CDC42BPB, KISS1R, UAP1, MED28, MYH15, STIM1, SEPTIN3,
CD151, AP1M2, CDK2AP1, SELENOM, OPN4, ATN1, S100A13, UQCRB, INTS8, SS18L1, A1BG, CNKSR2, MN1, TBATA, SKAP2, IGHV3-30, NARF, JMJD6, KCNK18, L3MBTL1, SLC32A1, MDGA2, SALL4, NUTF2, GPR162,
NGLY1, SLC17A6, IL6, CLEC4M, UBE3A, TPCN1, PNOC, HDX, GUCY2C, ARX, NPR1, PNMT, CHRNA10, CBL, MON1A, KIR2DL3, RAC3, FOXM1, FUT2, PSENEN, RAC1, EFS, TMPRSS11D, SNRNP27, CCDC112,
P2RY2, MKRN3, SOD2, MMRN2, CRHR1, DBT, PRB3, CHRNB3, XYLB, APEH, CDKN1C, LATS1, GRID2, SOS1, LAMC1, SDC2, ATP2B2, EDN1, GHRL, HRH1, PFKM, OCA2, PON1, TMEM11, SP6,
SEMG1, CTRL, YJU2B, DSE, TPH1, PHF19, NEK7, DCX, ACAP3, QDPR, WNT10A, OR13H1, PLEK, GALR1, VCL, DOC2B, COX15, PCGF1, KIR2DL1, KCNH2, RPS5, PEX19, TNF, TSPAN7, PLA2G1B,
TAP1, MYLK3, BTNL2, TMEM43, MAP2, SPTA1, EDNRA, PHF12, GPR176, GJA1, TRAK1, MNX1, MAPT, AHSG, PDE5A, CDIPT, KCNT1, GSTM1, AMY2A, MKLN1, ERBB2, LAX1, CREB1, PPY, RHO,
FBXO43, SCN1B, ACP1, PCK2, RPGRIP1L, OTOP1, CYLD, NETO1, EPM2A, OTOF, LRP5, CABP1, FKBP1C, PCK1, SMUG1, GH1, PINK1, ADAMTS2, GLB1, LHB, MARK3, SLC12A6, HTR4, CRP, RBFOX3,
UQCRC2, SLC9A6, ALPP, PCDH19, C8A, FKBP1B, ERV3-1, PPT1, ITPR2, KCNAB1, SLC10A4, CD44, MREG, RIMS2, ADK, GP9, IRF6, PCSK7, KRT77, ZDHHC17, QTRT1, KCNN2, POMGNT1, KLK15, MDH2,
RPS10, RIN2, LMNB1, DDX19B, CNOT2, GRM8, RASAL1, SCN2A, MDH1, F11R, ALPG, SLC3A2, ALPL, AKR1B1, F9, RHOT1, TLX3, CDKN2A, PER2, CSTB, RGS2, PAPSS1, PEX5, BSN, DEFB106B,
ADGRL1, FMR1, RNASEH2A, CCR5, DNAJC16, GABRB2, GPER1, VIM, GRM4, CDH9, KDR, GJB3, PI4KB, PHGDH, CANX, STXBP5, KLK3, SYT1, GRIA4, OSTF1, CHRFAM7A, GLUL, AURKA, PANX1, NEK4,
SBF1, ELP3, JPT1, PDLIM4, PRKAB1, DACT2, NID1, F2R, ESCO2, FGL2, VPS29, EIF3F, GFAP, TEF, HOXA13, ATP12A, IFITM5, SLC6A4, ATP4A, SCX, PRODH, KRT75, PRAMEF6, LST1, KCND3,
GLI1, DAZAP1, ADARB1, NR1D1, GAP43, KMO, ELF2, BLOC1S6, SLC2A1, CAV1, CCNF, CABIN1, ERG, SRC, MEMO1, APCS, APOLD1, CALR, ADAM17, ELF3, GLUD1, GRIA3, PDX1, PDE4D, SCP2,
GUSB, PRTN3, FLAD1, FBN1, PGD, PPA1, NEDD8, TGM2, UCP1, PPBP, SOS2, ASNS, NAGK, SSPN, PEX6, PAOX, SLC4A11, CUL2, TPM3, SPEN, RBM15, PTDSS1, APEX1, IREB2, WIPF3,
CKAP5, COPS2, KDM5B, CLEC4D, SRM, CHURC1, EMP2, EMC3, HIF3A, MANBA, LAMB1, TSN, SPEG, PIGF, ZDHHC23, SNRNP200, KLHL2, RAP1B, HUWE1, HYLS1, LRCH4, TUB, DICER1, CCNT1, SLC1A6,
NPB, MATN3, SRL, NRG2, NSD2, HOXD13, KLHL17, COPA, RORB, EMILIN1, ALDH18A1, RAP1A, PLAUR, DHPS, ASPN, GYS1, CARD16, CD177, AACS, ANGPTL6, DFFB, WEE1, MACF1, SCAI, FICD,
CAPN1, ALDOC, ALDOB, G6PD, EEF1A1P6, MASP2, KLHL27, MASP1, SDHC, CNTN5, MPG, GBE1, UBE2H, OCM2, NELFCD, OCM, CKAP2, SAA1, ALDOA, BCO1, BHMT, LGMN, AMD1, DCC, ARAF,
LRBA, PTPN13, DUSP1, ADH1A, FYB1, DDX21, PPP3R1, EEF1A1, GART, GYPC, BEST1, MAT1A, ASPH, PLOD1, LAP3, RAG1, FABP3, NR4A2, AK1, UBR5, GAPDH, CBS, GSR, SUMF2, TCN2,
AK6, PRF1, CSN1S1, PRSS21, RPS19, PTMS, ACKR5
